Organism: Xenopus tropicalis
Source: Alliance of Genome Resources disease annotations
Evidence codes: IEA electronic annotation

Associated genes (1):
- ncaph (non-SMC condensin I complex subunit H): implicated via orthology, IEA based on NCAPH (Hsa)

Disease: primary autosomal recessive microcephaly 23
A primary autosomal recessive microcephaly that has material basis in homozygous mutation in the NCAPH gene on chromosome 2q11.
Identifier: DOID:0051034
Synonyms: MCPH23
Parent terms: is a autosomal recessive primary microcephaly
